Organism: Danio rerio
Source: Alliance of Genome Resources curated wild-type expression
Aspect: zebrafish anatomy

Genes expressed here (2):
- mt2 (metallothionein 2): (Adult, RNA in situ) PMID:26571427
- th (tyrosine hydroxylase): (Larval:Day 4, RNA in situ) PMID:18053265

Structure: area postrema
An area of medulla oblongata, outside the blood-brain barrier.  The apical terminals of the neurons are, in a strategic location either to monitor the chemical constitution of the plasma or to release neurogenic substances into the general circulation.
Identifier: ZFA:0005146
Parent terms: is a anatomical entity; is a portion of tissue; part of medulla oblongata
